Organism: Mus musculus
Source: miEAA, GO Annotations indirect mature

microRNAs (4):
- mmu-miR-215-5p
- mmu-miR-24-3p
- mmu-miR-5110
- mmu-miR-29b-3p

microRNA set: negative regulation of transcription initiation by RNA polymerase II (GO:0060633)
